Disease: dehydrated hereditary stomatocytosis 1
Species: Caenorhabditis elegans
Database: Alliance of Genome Resources disease annotations
Description: A dehydrated hereditary stomatocytosis that has material basis in heterozygous mutation in the PIEZO1 gene on chromosome 16q24.3.
Identifier: DOID:0111576
Synonyms: dehydrated hereditary stomatocytosis 1 with or without pseudohyperkalemia and/or perinatal edema; Dehydrated Hereditary Stomatocytosis, Pseudohyperkalemia, and Perinatal Edema; DEHYDRATED HEREDITARY STOMATOCYTOSIS WITH OR WITHOUT PSEUDOHYPERKALEMIA AND/OR PERINATAL EDEMA; dehydrated hereditary stomatocytosis with or without pseudohyperkalemia and-or perinatal edema hemophagocytic lymphohistiocytosis; DHS1; familial pseudohyperkalemia 1, due to red cell leak
Parent terms: is a autosomal dominant disease; is a dehydrated hereditary stomatocytosis; is a Hyperkalemia; is a Hydrops Fetalis
Evidence codes: IEA electronic annotation

Associated genes (1):
- pezo-1 (Piezo-type mechanosensitive ion channel component 1): implicated via orthology, IEA based on PIEZO1 (Hsa), Piezo1 (Mmu)
